# abolished 5'-3' DNA helicase activity

Organism: Schizosaccharomyces pombe
Source: PomBase single-locus phenotype annotations

A molecular function phenotype in which 5'-3' DNA helicase activity is absent.

Genes whose perturbation gives this phenotype (1):
- pfh1 (DNA repair and recombination protein): pfh1-K338E (amino_acid_mutation, Not assayed or wild type, Enzyme assay data) PMID:12409464; pfh1-KA (amino_acid_mutation, Not assayed or wild type, Enzyme assay data) PMID:27185885

Identifier: FYPO:0003818
Synonyms: 5'-3' DNA helicase activity abolished
Parent terms: is a abolished catalytic activity; is a abnormal 5'-3' DNA helicase activity
